# hsp70

Organism: Homo sapiens
Source: Harmonizome dataset GeneRIF Biological Term Annotations
Set type: biological term
Association: gene-biological term associations from literature-supported statements describing functions of genes
Measurement: association by literature curation

Genes (206):
ATF5, HSPB2, MIR17, CSE1L, TTC36, INS, RICTOR, TCL1A, AIPL1, LOX, TTC1, IAPP, HSF1, MARCKS, CANX, HNRNPM, TLR2, NOS1, HSPA5, HSF2, STIP1, MICA, ELP2, CTSD, PCMT1,
IL6, NCAM1, HSPA8, TNFSF10, CD99, FANCC, TNFRSF10A, HSPD1, HSP90AA1, PPIA, S100A6, KRT5, SEPTIN5, PRKCG, HMGB1, SUGT1, HSPA2, BAX, PABPN1, GHRL, TOMM34, DNAJB11, WASF3, GHR, TAAR6,
TUBB4A, BCL2L12, NR1I3, TP53, BAD, PGLYRP1, AKT1, PRMT1, MAP3K5, MET, BRINP1, AURKA, DNAJB6, HSPA6, SOD1, EPOR, APOBEC3G, HTT, KCNH2, LRP1, ANP32A, MME, MCL1, VHL, UBE2N,
SRPK1, SFN, ENPP1, NHLRC1, BCL2, ALYREF, SRFBP1, PRKCA, SNCG, STUB1, CDKN2A, DUSP12, CD28, CFTR, HSP90B1, ENO1, HDAC6, APEX1, NFKB1, CASP3, ELP3, HSPA9, BAG1, NR3C1, S100A9,
SYMPK, BANP, HSPH1, IKBKG, BAG6, SNCA, HSPB1, HSPA4, UBASH3B, CD40, PLK1, BAG3, HSF4, AR, HSP90AB1, HMOX1, MRC1, PEX5, RCOR1, TGFB1, PRMT3, ATP2A2, IL10, HSPA1A, ABCB1,
TUBA1B, DNAJA1, METTL21A, KRT18, DNAJC5, AGTR1, JAK2, PIM1, DNAJC7, MIR16-1, DNAJB1P1, THOC5, ESR2, CFLAR, ST13, DFFB, XRCC3, CBS, MRPS12, EIF2AK3, GSTM1, SMAD3, SGTA, MBP, GSTT1,
PARK7, DNAAF4, CRYAB, CD40LG, RPA1, NR3C2, RPS19BP1, IFNG, GOLGA2, MAPT, GATA1, EPAS1, APAF1, HSPA1L, ELAVL1, CHEK1, MAPK8, CALM1, TNFRSF10B, BAG5, DNAJB1, CCR5, PPP5C, SIRT1, PLCG1,
SERPINA1, CCL5, HSPA1B, TLR4, MFRP, EIF2AK2, HSPA13, PRKCE, ERCC2, SLC12A3, STAT3, EIF2S1, KRT14, CALCA, S100A4, NFAT5, MAPK9, NOS3, HSPBP1, NQO1, PRKCI, TRIM5, FAF1, PRKCB, TRAP1,
AURKB, HIF1A, UBE2D1, EGFR, OLA1, MAPK1
